GO term: telomeric G-quadruplex DNA binding
Species: Mus musculus
Database: Gene Ontology annotations
Description: Binding to telomeric G-quadruplex DNA structures, in which groups of four guanines adopt a flat, cyclic Hoogsteen hydrogen-bonding arrangement known as a guanine tetrad. The stacking of guanine tetrads results in G-quadruplex DNA structures in telomeres.
Identifier: GO:0061849
Parent terms: is a telomeric repeat DNA binding; is a G-quadruplex DNA binding
Aspect: molecular function
Evidence codes: IEA electronic annotation; ISO sequence orthology

Genes annotated directly (2):
- Blm (Bloom syndrome, RecQ like helicase): enables, ISO
- Wrn (Werner syndrome RecQ like helicase): enables, IEA; ISO
